GO term: regulation of bone mineralization
Species: Mus musculus
Database: Gene Ontology annotations
Description: Any process that modulates the frequency, rate or extent of bone mineralization.
Identifier: GO:0030500
Parent terms: is a regulation of ossification; is a regulation of biomineral tissue development
Regulates: regulates bone mineralization
Child terms with annotated genes: positive regulation of bone mineralization (50); negative regulation of bone mineralization (20)
Aspect: biological process
Evidence codes: IBA biological aspect of ancestor; IC inferred by curator; IDA direct assay; IEA electronic annotation; IGI genetic interaction; IMP mutant phenotype; ISO sequence orthology; ISS sequence or structural similarity

Genes annotated directly (20):
- Enpp1 (ectonucleotide pyrophosphatase/phosphodiesterase 1): involved in, IBA
- Suv39h1 (suppressor of variegation 3-9 1): acts upstream of or within, IGI with Zmpste24 PMID:23695662
- Comp (cartilage oligomeric matrix protein): acts upstream of or within, IMP PMID:21350216
- Txlng (taxilin gamma): involved in, IMP PMID:15911876; IMP PMID:19016261
- S1pr1 (sphingosine-1-phosphate receptor 1): involved in, IMP PMID:19204730
- Nbr1 (NBR1, autophagy cargo receptor): involved in, IMP PMID:20616007
- Zmpste24 (zinc metallopeptidase, STE24): acts upstream of or within, IGI with Suv39h1 PMID:23695662
- Sgms2 (sphingomyelin synthase 2): involved in, ISS; IEA; ISO
- Twist1 (twist basic helix-loop-helix transcription factor 1): involved in, IEA; ISO
- Ostn (osteocrin): acts upstream of or within, IC PMID:14523025
- Gja1 (gap junction protein, alpha 1): acts upstream of or within, IMP PMID:21346198
- Ank (progressive ankylosis): acts upstream of or within, IMP PMID:10894769; IMP PMID:7276519 | involved in, IMP PMID:10894769; IMP PMID:32639996
- Ecm1 (extracellular matrix protein 1): acts upstream of or within, IMP PMID:20138147 | involved in, IBA; IEA
- Notum (notum palmitoleoyl-protein carboxylesterase): acts upstream of or within, IDA PMID:30622831; IMP PMID:30622831; ISO PMID:30622831
- Bmp2k (BMP2 inducible kinase): acts upstream of or within, IDA PMID:11500515 | involved in, IBA
- Ddr2 (discoidin domain receptor family, member 2): involved in, ISS; IEA; ISO
- Cyp27b1 (cytochrome P450, family 27, subfamily b, polypeptide 1): involved in, IEA; ISO
- Matn1 (matrilin 1, cartilage matrix protein): acts upstream of or within, IMP PMID:16877353
- Fgf23 (fibroblast growth factor 23): acts upstream of or within, IMP PMID:15579309
- Adgrg6 (adhesion G protein-coupled receptor G6): involved in, IMP PMID:32219165

Genes annotated directly: involved in, IEA (4):
Bglap3, Mgp, Bglap, Bglap2

Further genes annotated to more specific terms (66):
Ltf, Wnt4, Alox5, Kl, Fzd9, Bmp7, Wnt10b, Ccr1, Ano6, Mef2c, Rflnb, Ccn1, Srgn, Acvr2a, Gpm6b, Bmpr1a, Ltbp3, Gata1, Acvr2b, Fam20c, Ahsg, Mepe, Rxra, Nell1, Bmpr2,
Smad3, Ptn, Trpm4, Adgrv1, Sox9, Bmp6, Tent5a, Atp2b1, Isg15, Slc20a2, Fgfr3, Bmp4, Bmpr1b, Bmp2, P2rx7, Cd276, Atraid, Slc8a1, Ptk2b, Grem1, Vdr, Csf1r, Pkdcc, Tfap2a, Bcor,
Osr2, Actn3, Adrb2, Pth, Fbn2, Hif1a, Tmem119, Asxl2, Ptger2, Rxrb, Acvr1, Nfe2, Mia3, Ccr1l1, Rflna, Osr1
